GO term: regulation of cell proliferation in bone marrow
Species: Gallus gallus
Database: Gene Ontology annotations
Description: A process that modulates the frequency, rate or extent of cell proliferation in the bone marrow.
Identifier: GO:0071863
Synonyms: regulation of bone marrow cell proliferation
Parent terms: is a regulation of cell population proliferation
Regulates: regulates cell proliferation in bone marrow
Aspect: biological process
Evidence codes: IEA electronic annotation

Genes annotated directly (1):
- SETD4 (SET domain containing 4): involved in, IEA
